Organism: Homo sapiens
Source: Enrichr library ClinVar 2025
Set type: genes associated with a disease
Resource: https://www.ncbi.nlm.nih.gov/clinvar/

Genes (24):
STAT3, STAT1, NFKB1, CSF3R, FBXL15, IFNGR1, CXCR4, NFKB2, BTK, SKIC3, FASN, IL12RB1, CLSTN1, IKZF1, G6PC3, SMARCAL1, ADA2, CTLA4, RAG1, ICOS, STK4, PIK3R1, AIRE, TINF2

Gene set: INHERITED IMMUNODEFICIENCY DISEASES
